GO term: lung smooth muscle development
Species: Mus musculus
Database: Gene Ontology annotations
Description: The process whose specific outcome is the progression of smooth muscle in the lung over time, from its formation to the mature structure.
Identifier: GO:0061145
Parent terms: is a smooth muscle tissue development; part of lung development
Aspect: biological process
Evidence codes: IMP mutant phenotype

Genes annotated directly (2):
- Sox9 (SRY (sex determining region Y)-box 9): acts upstream of or within, IMP PMID:24218621
- Srf (serum response factor): acts upstream of or within, IMP PMID:24218621
